Organism: Danio rerio
Source: Alliance of Genome Resources disease annotations
Evidence codes: IEA electronic annotation

Associated genes (2):
- bcl2a (BCL2 apoptosis regulator a): implicated via orthology, IEA based on Bcl2 (Mmu)
- bcl2b (BCL2 apoptosis regulator b): implicated via orthology, IEA based on Bcl2 (Mmu)

Disease: oligomeganephronia
A renal hypoplasia characterized by bilateral reduced kidney size with a marked decrease in the total number of nephrons.
Identifier: DOID:0111142
Synonyms: Oligomeganephronic renal hypoplasia
Parent terms: is a renal hypoplasia
